Set: allogenic
Species: Homo sapiens
Database: Harmonizome dataset GeneRIF Biological Term Annotations
Set type: biological term
Association: gene-biological term associations from literature-supported statements describing functions of genes
Measurement: association by literature curation

Genes (9):
- IKBKB (inhibitor of nuclear factor kappa B kinase subunit beta)
- BMP7 (bone morphogenetic protein 7)
- HLA-G (major histocompatibility complex, class I, G)
- CD274 (CD274 molecule)
- IDO1 (indoleamine 2,3-dioxygenase 1)
- NOD2 (nucleotide binding oligomerization domain containing 2)
- PDCD1LG2 (programmed cell death 1 ligand 2)
- INHA (inhibin subunit alpha)
- INHBA (inhibin subunit beta A)
